Su(var)205 (Suppressor of variegation 205) (part 2 of 3)
Drosophila melanogaster, TFLink, small- and large-scale evidence

Targets, continued:
CG34163, CG34164, CG3419, CG34192-RA, CG34199, CG3420, CG34200, CG34203, CG34212, CG34212-RB, CG34228, CG34231, CG34250, CG34277, CG34288, CG34290, CG34299, CG34310, CG34313, CG34315, CG34317-RA, CG34318-RA, CG34339-RB, CG34346-RD, CG34347,
CG34348, CG34352-RA, CG34354, CG34354-RE, CG34355, CG34357, CG34359-RC, CG3436, CG3437, CG34370, CG34371-RA, CG34376, CG34396, CG34400-RF, CG34404, CG34406, CG34408, CG34411-RB, CG34415-RC, CG34417, CG3448, CG3500, CG3505, CG3520, CG3529,
CG3548, CG3552, CG3566, CG3568, CG3587, CG3589, CG3594, CG3609, CG3618, CG3625, CG3626, CG3632, CG3635, CG3641, CG3651, CG3652, CG3655, CG3662, CG3679, CG3698, CG3702, CG3703, CG3706, CG3719, CG3726,
CG3732, CG3735, CG3740, CG3744, CG3764, CG3769, CG3776, CG3777, CG3788, CG3793, CG3803, CG3808, CG3815, CG3842, CG3847, CG3862, CG3894, CG3902, CG3907, CG3909, CG3918, CG3919, CG3955, CG3961, CG40006,
CG4004, CG40045, CG40045-RA, CG40191, CG40191-RB, CG4022, CG4025, CG4037, CG4041, CG4042, CG40439, CG40451-RA, CG4049, CG4074, CG4080, CG4098, CG4101, CG41099, CG41128, CG4119, CG4133, CG41378, CG41378-RA, CG41452-RA, CG41623-RA,
CG4168, CG4174, CG4186, CG4199, CG4210, CG42232, CG42233, CG42233-RB, CG42238, CG42238-RA, CG42239, CG42239-RA, CG42240, CG42240-RA, CG42245, CG42245-RA, CG42258, CG42260, CG42260-RA, CG42268, CG42271, CG42286-RA, CG42299, CG4230, CG42306,
CG42307, CG42313-RA, CG42321-RH, CG42322, CG42322-RF, CG42324, CG42327, CG42330-RE, CG42336, CG42337, CG42340, CG42343-RF, CG42353, CG42354, CG42360, CG42361, CG42361-RA, CG42363-RA, CG42371, CG42372, CG42372-RA, CG42374-RA, CG42379, CG4238, CG42380,
CG42381, CG42388-RF, CG42389-RG, CG4239, CG42391, CG42392, CG42394, CG42402, CG42402-RA, CG42402-RC, CG42404, CG42450, CG42458-RA, CG42488, CG42492-RC, CG42495, CG42496, CG42497, CG42507, CG42512, CG42514, CG42516, CG42524, CG42526, CG42535,
CG42535-RA, CG42536, CG42536-RA, CG42541, CG42542, CG42550-RA, CG42554, CG42564, CG42568, CG42588, CG42594, CG42613, CG42644-RA, CG42663, CG42663-RB, CG4267, CG42671, CG42674, CG42676, CG42680, CG42699, CG42700, CG42724, CG42740-RA, CG42747,
CG42748, CG42750, CG42775-RA, CG4278, CG42784, CG42788, CG42795, CG42806-RB, CG4281, CG42810, CG42813-RA, CG4282, CG4286, CG4287, CG4291, CG4293, CG4294, CG4297, CG43062-RA, CG43066, CG43078, CG43102, CG43113, CG4313, CG43163,
CG4318, CG43190, CG43191, CG43219, CG43229, CG43273, CG43293, CG43295, CG4332, CG43324, CG43346, CG43367, CG43373, CG4338, CG4360, CG43658, CG43707, CG43736, CG43737, CG43739, CG43759, CG43783, CG43795, CG43845, CG43850,
CG43861, CG4390, CG43902, CG43954, CG4404, CG44040, CG44088, CG44098, CG44153, CG44194, CG4424, CG44242, CG44245, CG44249, CG44257, CG44286, CG44303, CG4438, CG4440, CG44422, CG4446, CG4452, CG44532, CG4455, CG4467,
CG44774, CG44837, CG44838, CG4496, CG4497, CG45002, CG45049, CG45071, CG45084, CG45085, CG45086, CG45088, CG45089, CG45092, CG45099, CG45100, CG45101, CG4511, CG45263, CG4537, CG4553, CG4554, CG4558, CG4565, CG4572,
CG4577, CG4592, CG4593, CG4596, CG4598, CG4610, CG4611, CG4612, CG4615, CG4617, CG4619, CG46191, CG46244, CG4627, CG46280, CG46281, CG4629, CG46306, CG46307, CG46308, CG46309, CG46311, CG46312, CG46314, CG46339,
CG46385, CG4639, CG4645, CG4658, CG4660, CG4676, CG4678, CG4686, CG4707, CG4730, CG4733, CG4768, CG4806, CG4820, CG4822, CG4826, CG4829, CG4831, CG4853, CG4854, CG4856, CG4860, CG4882, CG4887, CG4896,
CG4911, CG4927, CG4942, CG4949, CG4970, CG4972, CG4975, CG4984, CG4991, CG4995, CG5001, CG5003, CG5004, CG5013, CG5026, CG5039, CG5043, CG5050, CG5056, CG5068, CG5079, CG5080, CG5087, CG5104, CG5112,
CG5114, CG5116, CG5126, CG5131, CG5134, CG5135, CG5149, CG5151, CG5162, CG5167, CG5180, CG5188, CG5191, CG5196, CG5199, CG5214, CG5245, CG5254, CG5273, CG5274, CG5275, CG5276, CG5290, CG5292, CG5339,
CG5348, CG5355, CG5359, CG5364, CG5381, CG5390, CG5439, CG5446, CG5447, CG5455, CG5466, CG5478, CG5500, CG5509, CG5510, CG5515, CG5516, CG5535, CG5541, CG5554, CG5555, CG5558, CG5567, CG5569, CG5577,
CG5611, CG5646, CG5653, CG5664, CG5674, CG5676, CG5708, CG5715, CG5726, CG5727, CG5742, CG5746, CG5757, CG5758, CG5776, CG5787, CG5793, CG5800, CG5805, CG5808, CG5822, CG5823, CG5828, CG5835, CG5846,
CG5850, CG5853, CG5854, CG5861, CG5880, CG5885, CG5886, CG5890, CG5910, CG5913, CG5916, CG5921, CG5934, CG5937, CG5938, CG5946, CG5953, CG5973, CG5986, CG5989, CG6001, CG6005, CG6006, CG6015, CG6023,
CG6028, CG6040, CG6044, CG6083, CG6094, CG6144, CG6154, CG6163, CG6178, CG6184, CG6191, CG6195, CG6204, CG6230, CG6231, CG6236, CG6254, CG6276, CG6282, CG6287, CG6293, CG6294, CG6299, CG6310, CG6316,
CG6321, CG6324, CG6325, CG6329, CG6333, CG6340, CG6415, CG6418, CG6420, CG6421, CG6424, CG6425, CG6428, CG6429, CG6435, CG6443, CG6454, CG6465, CG6470, CG6479, CG6482, CG6511, CG6537, CG6547-RA, CG6565,
CG6567, CG6574, CG6583, CG6602, CG6607, CG6610, CG6638, CG6654, CG6656, CG6664, CG6678, CG6683, CG6685, CG6686, CG6689, CG6695, CG6700, CG6701, CG6707, CG6761, CG6765, CG6766, CG6769, CG6785, CG6788,
CG6791, CG6800, CG6805, CG6833, CG6843, CG6845, CG6847, CG6854, CG6857, CG6878, CG6908, CG6922, CG6923, CG6927, CG6928, CG6937, CG6959, CG6961, CG6962, CG6983, CG6984, CG6999, CG7006, CG7011, CG7029,
CG7044, CG7054, CG7058, CG7071, CG7099, CG7101, CG7110, CG7115, CG7120, CG7130, CG7133, CG7139, CG7148, CG7149, CG7166, CG7168, CG7182, CG7183, CG7194, CG7202, CG7208, CG7213, CG7220, CG7222, CG7227,
CG7246, CG7272, CG7275, CG7289, CG7322, CG7326, CG7341, CG7368, CG7369, CG7370, CG7376, CG7378, CG7379, CG7382, CG7386, CG7394, CG7407, CG7408, CG7453, CG7460, CG7477, CG7484, CG7492, CG7497, CG7509,
CG7518, CG7519, CG7523, CG7530, CG7536, CG7546, CG7556, CG7564, CG7565, CG7582, CG7600, CG7627, CG7632, CG7646, CG7656, CG7668, CG7685, CG7692, CG7728, CG7737, CG7739, CG7744, CG7745, CG7747, CG7772,
CG7781, CG7789, CG7791, CG7806, CG7810, CG7824, CG7841, CG7849, CG7871, CG7878, CG7879, CG7881, CG7889, CG7903, CG7914, CG7943, CG7945, CG7950, CG7963, CG7966, CG7970, CG7974, CG7985, CG7987, CG7991,
CG7997, CG8001, CG8003, CG8004, CG8010, CG8020, CG8026, CG8031, CG8034, CG8036, CG8043, CG8051, CG8054, CG8064, CG8066, CG8067, CG8079, CG8086, CG8089, CG8093, CG8097, CG8112, CG8128, CG8132, CG8142,
CG8149, CG8159, CG8173, CG8176, CG8185, CG8187, CG8195, CG8204, CG8206, CG8229, CG8237, CG8243, CG8245, CG8249, CG8272, CG8281, CG8289, CG8298, CG8300, CG8301, CG8314, CG8320, CG8321, CG8323, CG8326,
CG8353, CG8360, CG8366, CG8369, CG8372, CG8379, CG8388, CG8389, CG8401, CG8405, CG8419, CG8420, CG8435, CG8441, CG8446, CG8446-RE, CG8461, CG8478, CG8490, CG8500, CG8507, CG8516, CG8520, CG8526, CG8531,
CG8545, CG8547, CG8578, CG8600, CG8607, CG8613, CG8617, CG8620, CG8641, CG8642, CG8665, CG8668, CG8671, CG8673, CG8675, CG8677, CG8679, CG8726, CG8728, CG8765, CG8768, CG8777, CG8778, CG8788, CG8810,
CG8814, CG8839, CG8841, CG8861, CG8870, CG8892, CG8908, CG8915, CG8924, CG8927, CG8929, CG8939, CG8944, CG8950, CG8993, CG9003, CG9008, CG9030, CG9044, CG9067, CG9084, CG9117, CG9121, CG9123, CG9135,
CG9143, CG9147, CG9150, CG9171, CG9175, CG9205, CG9215, CG9216, CG9240, CG9243, CG9265, CG9281, CG9300, CG9302, CG9304, CG9328, CG9330, CG9331, CG9332, CG9338, CG9344, CG9346, CG9356, CG9368, CG9372,
CG9391, CG9399, CG9400, CG9406, CG9436, CG9467, CG9469, CG9471, CG9480, CG9485, CG9498, CG9536, CG9547, CG9577, CG9578, CG9581, CG9590, CG9599, CG9609, CG9626, CG9636, CG9641, CG9643, CG9645, CG9646,
CG9663, CG9667, CG9674, CG9691, CG9706, CG9727, CG9737, CG9743, CG9752, CG9760, CG9775, CG9784, CG9795, CG9798, CG9799, CG9806, CG9813, CG9839, CG9855, CG9875, CG9890, CG9896, CG9902, CG9915, CG9917,
CG9919, CG9920, CG9921, CG9922, CG9932, CG9933, CG9945, CG9948, CG9953, CG9966, CG9967, CG9986, CG9988, CG9992, Charon, chas, chb, Chc, Chchd2, Chchd3, Chd1, Chd3, Chd64, CheA56a, CheB38c,
CheB42c, CheB42c-RA, CheB93a, CheB93b, CheB93b-RA, CHES-1-like, CHES-1-like-RA, CHES-1-like-RB, Chi, chic, chico, chif, chinmo, chk, ChLD3, chm, chm-RA, Chmp1, CHMP2B, chn, CHOp24, Chpf, Chrac-14, Chrac-16, chrb,
Chro, Chsy, Cht11, Cht2, Cht8, ci, CIA30, Ciao1, CIAPIN1, cib, cic, cindr, Cip4, Cip4-RB, Cipc, Cirl, Cisd2, Ciz1, ck, Cka, CkIalpha, CkIIalpha, CkIIalpha-i1, CkIIalpha-i3, CkIIbeta,
ckn, Cks30A, Cks85A, cl, Clamp, Claspin, Clbn, Clc, ClC-a, ClC-b, ClC-c, Clic, CLIP-190, Clk, Cln7, Clp, ClpP, ClpX, CLS, clt, clu, cm, cmb, cmet, Cmpk,
cmpy, cn, cN-IIIB, Cnb, cnc, Cndp2, CngA, CngB, Cngl, cni, cnk, cnn, cno, Cnot4, CNPYb, Cnx14D, Cnx99A, Coa7, Coa8, Cog3, cold, colt, comm, comm2, comt,
Con, Cont, conu, conv, Coprox, Coq10, Coq2, Coq3, Coq5, Coq7, Coq8, Coq9, cora, Corin, corn, coro, corolla, Cortactin, corto, Cow, Cox10, Cox17, COX5B, COX6B, COX7A,
COX7B, COX7C, COX7CL, COX8, Cp110, Cp110-RC, Cp190, cpa, cpb, Cpes, Cph, cpo, Cpr, Cpr60D, Cpsf100, Cpsf160, Cpsf5, Cpsf73, cpx, CR14117, Crag, CRAT, crb, crc, CrebA,
CrebB, CREG, Creld, CRIF, Crk, crm, CRMP, crn, crok, crol, crp, crq, Crtc, cry, Cse1, Csgalnact, Csk, CSN1b, CSN3, CSN4, CSN5, CSN6, Csp, CstF50, CstF64,
csul, csw, ct, CT19744, cta, CtBP, CTCF, Ctf4, Cth, ctp, Ctps, Ctr1A, Ctr1A-RA, Ctr9, ctrip, CtsB, CtsK1, CtsL1, CtsL4, cu, Cubn2, cue, cuff, Cul1, Cul2,
Cul3, Cul4, Cul5, Cul6, cutlet, cv, cv-2, cyc, CycA, CycB, CycB3, CycC, CycD, CycE, CycG, CycH, CycH-RA, CycK, CycT, CycY, Cyfip, CYLD, Cyp1, Cyp12b2, cyp33,
Cyp40, Cyp6a16, Cyp6a20, Cyp6a22, Cyp6a23, Cyp6a9, Cyp6u1, Cyp6v1, Cyp9f2, cype, Cypl, cyr, CysRS, cyst, Cyt-b5, Cyt-b5-r, Cyt-c-d, Cyt-c-p, Cyt-c1, D1, D12, D19A, D19B, D2hgdh, d4,
da, DAAM, Daao1, Dab, dac, Dad, Dad1, daed, dah, dally, dan, dao, dap, Dap160, dar1, Dark, dati, Datp, Daxx, Dbct, dbe, dbeta3GnT, dbo, Dbp45A, Dbp80,
dC1GalT6, DCAF12, Dci, dcma, dco, Dcp-1, DCP1, DCP2, Dcps, Dcr-2, Dcr-2-RA, DCTN1-p150, DCTN2-p50, DCTN3-p24, DCTN4-p62, DCTN5-p25, DCTN6-p27, Dd, Ddc, Ddr, Ddx1, Ddx56, Deaf1, Debcl, DEF8,
defl, Dek, Dek-RC, del, deltaCOP, deltaCOP-RB, Den1, Der-1, Der-2, Desat1, Df31, Dfd, Dg, Dgk, Dgkepsilon, dgo, Dgp-1, dgrn, dgt1, dgt2, dgt3, dgt5, dgt6, Dh31-R, Dh31-R-RA,
Dh44, Dh44-R1, Dh44-R2, Dhc36C, Dhc64C, dhd, Dhit, Dhod, DhpD, Dhpr, Dhrs4, dia, Diap1, Diap2, Dic1, Dic61B, did, didum, didum-RC, Diedel, Dif, dikar, Dim1, Dip-B, DIP-beta,
Dip-C, DIP-epsilon, DIP-gamma, DIP-kappa, DIP-lambda, DIP-theta, DIP-zeta, DIP1, DIP1-RB, DIP2, Dip2-RA, Dis3, Dis3-RA, Dis3l2, disp, dj-1beta, dl, Dlc90F, dlg1, Dlic, Dlip2, Dlip3, Dlish, Dll, dlp,
dlt, dm1, dmpd, dmrt93B, DmsR-1-RA, dmt, Dmtn, DnaJ-1, DnaJ-60, DnaJ-H, DnaJ-H-RB, DNAlig1, DNAlig3, DNAlig4, DNaseII, dnc, dnk, dnr1, dnt, Dnz1, Doa, dob, dock, dod, Dok,
Dolk, dom, dop, Dop1R1, Dop1R2, Dop2R, DopEcR, dor, Dora, dos, Dp, Dp1, dp22, dpa, Dpck, DPCoAC, Dph1, Dph2, Dph4, Dph5, Dpit47, Dpm2, Dpm3, dpp, Dpp10,
dpr1, dpr10, dpr11, dpr12, dpr12-RB, dpr13, dpr13-RB, dpr14, dpr15, dpr15-RA, dpr17, dpr17-RA, dpr18, dpr19, dpr2, dpr20, dpr3, dpr3-RA, dpr5, dpr6, dpr7, dpr8, dpr9, Dpy-30L1, Drak,
Drat, dre4, Dredd, Dref, Drep-2-RC, Drep1, Drep2, Drep3, Drep4, Drgx, Drice, drl, Drl-2, drn, Dro, dro6-RA, Droj2, Dronc, drongo, drongo-RC, drongo-RE, drosha, Drp1, drpr, Drsl6,
Dscam1, Dscam3, Dscam4, dsd, dsd-RA, Dsp1, dsx, Dtwd2, DUBAI, dup, Dus1, Dus2, Dus3, Dus4, dve, dwg, dx, Dyb, Dyb-RC, Dyrk2, Dyrk3, Dyro, Dys, Dysb, dysc,
E(bx), E(Pc), e(r), E(spl)m3-HLH, E(var)3-9, e(y)2, e(y)3, E(z), E23, E2f1, E2f2, E3, E5, ea, Eaat1, Eaf, Eaf6, eag, ear, eas, east, east-RB, Eato, Eb1, Eb1-RA,
Eb1-RF, ebd1, ebi, ebo, ec, ecd, Echs1, eco, EcR, ECSIT, ed, ed-RA, Edem1, Edem2, edl, EDTP, eEF1alpha1, eEF1alpha2, eEF1beta, eEF1delta, eEF1gamma, eEF2, eEF5, eEFSec, Efa6,
eff, Efr, Egfr, egg, egh, egl, Eglp4, Eh, Ehbp1, eIF1, eIF1A, eIF2alpha, eIF2B-gamma-RA, eIF2Balpha, eIF2Bbeta, eIF2Bdelta, eIF2Bepsilon, eIF2beta, eIF2Bgamma, eIF2D, eIF2gamma, eIF3a, eIF3b, eIF3c, eIF3d1,
eIF3f1, eIF3h, eIF3i, eIF3j, eIF3k, eIF3l, eIF3m, eIF4A, eIF4B, eIF4E1, eIF4E6, eIF4EHP, eIF4G1, eIF4G2, eIF5, eIF5B, eIF5B-RB, eIF6, Eip63E, Eip63F-1, Eip74EF, Eip75B, Eip78C, Eip93F, Ekar,
elav, elB, elfless, elg1, elgi, Elk, elk-RA, EloA, EloB, EloC, Elp1, Elp3, Elp5, Elp6, Elys, ema, emb, emc, EMC1, EMC10, EMC2B, EMC3, EMC4, EMC5, EMC6,
EMC7, EMC8-9, EMRE, en, ena, enc, EndoA, EndoG, EndoGI, endos, Eno, enok, enok-RA, Ent1, Ent2, Ent3, Eogt, Epac, Epg5, Eph, Eph-RC, Ephrin, epsilonCOP, Ercc1, eRF1,
eRF3, ergic53, Ero1L, ERp44, ERp60, ERR, escl, esn, Esyt2, Etf-QO, Etfb, ETHR, ETHR-RA, Etl1, Ets96B, Ets97D, Evi5, ewg, exd, Exn, Exo70, Exo84, exo84-RA, exu, ey,
eys, f-cup, fab1, Fadd, faf, Fak, fal, Fam92, fan, Fancd2, FANCI, Fancm, fand, fas, fas-RA, Fas1, Fas2, Fas3, FASN1, Fatp1, Fatp3, fax, Fbl6, Fbw5, Fbxl4,
FBXO11, Fbxo42, fd102C, Fdh, fdl, Fdx2, FeCH, Fem-1, Fen1, fend, feo, Fer1HCH, Fer1HCH-RB, Fer2LCH, Fer3, Fgop2, Fhos, Fib, Fibp, Fic, fid, fidipidine, Fie, Fife, FIG4,
Fili, Fili-RC, Fim, Fim-RC, Fim-RD, fipi, Fis1, Fit1, Fit2, Fitm, Fkbp12, Fkbp14, Fkbp39, Fkbp59, fl(2)d, Flacc, Flad1, FLASH, flfl, fliI, fln, Flo1, Flo2, flr, flw,
Fmo-1, Fmo-2, FMRFaR, fmt, fne, fng, Fnta, Fntb, fog, foi, fok, for, FoxK, foxo, FoxP, Fpps, fra, fra-RA, fray, frc, fred, fred-RA, fred-RB, frj, Frl,
Frmd5, frtz, fru, fry, fs(1)h, fs(1)K10, fs(1)N, fs(1)Yb, Fs(2)Ket, fs(2)ltoPP43, fs(2)ltoPP43-RA, fs(2)ltoPP43-RB, fsd, Fsn, ftz-f1, fu, Fuca, FucT6, FucTB, Fum1, Fur1, Fur2, futsch, fuz, fwd,
fwe, fws, fz, fz2, fz3, fz4, fzy, g, G6P, G9a, GAA1, GABA-B-R1, GABA-B-R2, Gabat, GABPI, Gadd45, Gale, galectin, galectin-RA, Galk, galla-1, Galphai, Galphao, Galphaq, Galphas,
Galt, gammaSnap1, gammaSnap2, gammaTub23C, gammaTub37C, GAPcenA, Gapdh1, Gapdh2, GAPsec, Gart, garz, Gas41, Gat, GatA, GATAd, GatB, GatC, gb, gbb, Gbeta13F, Gbeta5, Gbeta76C, Gbs-70E, Gbs-76A, GC,
GC1, GCC185, GCC88, gce, gce-RA, GckIII, gcl, Gclc, Gclm, Gcn2, Gcn5, GCS1, GCS2alpha, GCS2beta, Gdap1, Gdap2, Gdh, Gdi, gdl, Ge-1, Gef26-RC, GEFmeso, gek, geko, gem,
Gem2, geminin, Gen, gfA-RA, Gfat1, Gfat2, Gfrl, gft-RB, gfzf, Gga, Ggamma1, Ggamma30A, Ggt-1, gh06087, ghi, GIIIspla2, GILT1, Gint3, Gip, Girdin, gish, Gk1, Gk2, gkt, GLaz,
GLaz-RA, GlcAT-I, GlcAT-P, GlcAT-S, GlcT, Gld, glec, Glg1, Gli, GlnRS, Glo1, glob1, Glos, GLS, glu, GluProRS, GluRIB, Glut1, Glut4EF, Glycogenin-RB, Glyctk, Glyp, GlyRS, Glys, GlyT,
GM130, Gmap, Gmd, Gmer, GMF, Gnf1, Gnpat, Gnpnat, gny, goe, gogo, gol, Golgin104, Golgin245, Gorab, Gos28, Got1, Got2, Got2-RA, Gp150, Gp150-RC, Gp210, Gp93, Gpat4, Gpb5,
Gpdh1, Gpdh3, GPHR, Gpi1-RA, Gpo1, gpp, Gprk1, Gprk2, gprs, Gr32a, Gr63a, Gr97a, Graf, GramD1B, Grasp65, grau, grim, Grip, Grip163, Grip75, Grip84, Grip91, grnd, gro, grp,
Grp170, grsm, Grx1, Grx3, Grx5, gry, gry-RB, gs, Gs1, Gs1l, Gs2, GstD1, GstE1, GstE10, GstE12, GstE13, GstE14, GstE2, GstE3, GstO1, GstO2, GstS1, GstT1, GstT4, GstZ2,
Gtp-bp, Gtpx, gudu, Gug, gukh, gus, gw, gwl, GXIVsPLA2, GYC, Gyc76C, Gyc88E, Gycalpha99B, Gycbeta100B, Gyg, gzl, H, H15, Hacd1, Hacd2, Hacl, haf, haf-RA, Hand, hang,
Hap40, Hasp, Haspin, Hat1, hay, Hayan, hbs, hbs-RB, HBS1, hbt, Hcf, Hcs, HDAC1, HDAC11, HDAC3, HDAC4, HDAC4-RB, heca, hdm, hebe, Hecw, heix, Hel25E, Hel89B, Helz,
Hem, HemK1, HemK2, Hen1, hep, heph, her, HERC2, Herc4, Herp, Hers, Hex-A, Hexim, Hexo2, hfp, hfw, Hgsnat, Hibch, hid, hig, Hil, HINT1, HIP, HIP-R, Hip1,
HipHop, Hipk, HIPP1, Hira, His1:CG33801, His1:CG33807, His2Av, His3.3A, His3.3B, His4:CG31611, HisCl1, HisRS, HisT, hiw, Hk, Hmbs, Hmg-2, Hmgcl, Hmgcr, HmgD, Hmgs, HmgZ, Hml, Hmr, Hmt-1,
Hmt4-20, Hmu, Hmu-RA, hmw, Hnf4, hng1, hng2, hng3, HnRNP-K, Ho, hob, hoe1, hoe2, hoip, holn1, homer, homer-RB, hook, hop, Hou, how, HP1b, HP1c, HP4, HP5,
HP5-RB, Hph, hpo, hppy, HPS1, HPS4, Hr3, Hr38, Hr39, Hr78, Hr96, Hrb87F, Hrb98DE, Hrd3, hrg, hrm, Hrs, Hs2st, Hs3st-A, Hs6st, Hsc70-3, Hsc70-4, Hsc70-5, Hsdl2, Hsepi,
Hsl, Hsp110, Hsp22, Hsp26, Hsp60A, Hsp67Bc, Hsp68, Hsp70Ba, Hsp83, HSPC300, hth, htk, htl, hts, htt, Hus1-like, HUWE1, hwt, Hyccin, hyd, Hydr1, Hydr2, Hyls1, hyx, hzg,
I-2, IA-2, Ibf1, Ibf2, ICA69, Ice1, Ice2, icln, Icmt, ics, idc, Ide, Idgf3, Idh, Idh-RC, Idh3a, Idh3b, Idh3g, Idi, Ids, Idua, if, ifc, Ifrd1, IFT43,
IFT52, igl, Ih, Ih-RF, Ih-RH, ihog, IKKbeta, IKKepsilon, IleRS, IleRS-m, Ilk, imd, Iml1, Imp, Impbeta11, inaE, inaF-D, inc, Incenp, Indy, Ing3, Ing5, Ino80, Inos, INPP5E,
InR, insc, IntS10, IntS11, IntS14, IntS2, IntS3, IntS4, IntS6, IntS8, IntS9, inv, Invadolysin, Inx2, Ip259, IP3K1, IP3K1-RA, IP3K2, Ip6k, IPIP, Ipk2, iPLA2-VIA, Ipo9, Ipp, Ir31a,
Ir40a, Ir48c, Ir60b, Ir60e, Irbp, Irbp18, Irc, ire-1-RC, Ire1, Iris, Irp-1A, Irp-1B, IRSp53, IscU, Isha, isoQC, Ist1, Iswi, ItgaPS5, Itgbn, ix, Iyd, Jabba, jagn, janA,
janB, jar, Jarid2, Jasper, jb, jdp, jeb, jef, jet, jet-RA, Jhbp10, JhI-21, jigr1, JIL-1, jim, jing, JMJD6, JMJD7, jog-RB, Jon65Ai, jp, Jra, JTBR, jub, jumu,
Jupiter, jus, jvl, Jwa, JYalpha, KaiR1D, kairos, Kank, Kap-alpha1, Kap-alpha3, Kap3, Karybeta3, kat-60L1, Kat60, kat80, katanin-60-RA, kay, kcc, Kcmf1, KCNQ, KCNQ-RE, KdelR, Kdm2, Kdm3, Kdm4B,
Kdm5, kdn, Kdsr, Keap1, kek1, kek1-RA, kek2, kek2-RA, kek3, kek4, kek5, kek6, kel, ken, kermit, KFase, Khc, Khc-73, kibra, Kif3C, kin17, kipf, kirre, kirre-RA, kis,
kis-RA, kis-RC, klar, Klc, klg, KLHL18, Klp10A, Klp31E, Klp3A, Klp64D, Klp67A, Klp68D, Klp98A, Kmn1, Kmn2, kmr, knon, ko, koi, koi-RA, koko, koko-RF, Kots, KP78a, KP78b,
Kpc1, Kpc2, Kr-h1, Kr-h2, kra, kraken, kri, krimp, Krn, KrT95D, krz, ksh, ksr, kst, Ktl, kto, ktub, Ku80, Kua, kug, kuk, kuk-RB, Kul, kune, kuz,
Kyat, kz, L, l(1)10Bb, l(1)G0004, l(1)G0020, l(1)G0196, l(1)G0289, l(1)G0320, l(1)G0469, l(2)05714, l(2)05714-RB, l(2)34Fd, l(2)37Bb, l(2)dtl, l(2)gd1, l(2)gl, l(2)k01209, l(2)k04810, l(2)k05819, l(2)k05819-RB, l(2)k09022, l(2)k09848, l(2)k09913, l(2)k10201,
l(2)k14505, l(2)not2, l(2)SH0834, l(3)04053, l(3)05822, l(3)07882, l(3)72Dn, l(3)73Ah, l(3)76BDm, l(3)80Fg, l(3)80Fj, l(3)82Fd-RB, l(3)82Fd-RG, l(3)82Fd-RJ, l(3)82Fd-RM, l(3)82Fd-RN, l(3)82Fd-RQ, l(3)87Df, l(3)L1231, l(3)mbn, l(3)mbt, l(3)neo38, l(3)psg2, L2HGDH, La,
La2, Lac, lace, Lam, lama, LamC, Lamp1, Lamtor5, LanB1, LanB2, lap, Lap1, Lar, lark, larp, Larp4B, Larp7, Las, Lasp, lawc, lbe, lbl, lbm, LBR, Lcch3,
Lcp2, Lcp3, Lcp9, ldbr, lds, Leash, lectin-22C, lectin-24A, lectin-28C, lectin-46Cb, Lectin-galC1, Letm1, LeuRS-m, levy, lft, Lgr4, lgs, Lhr, lic, lig, lili, lilli, Lim1, lin, lin-52,
Lint-1, Liprin-alpha, Liprin-beta, Liprin-gamma, Lipt1, Lis-1, Lk6, Lkb1, lmgA, lmgB, Lmpt, lncRNA:CR32368, lncRNA:noe, Lnk, Lnpk, loaf, lobo, loco, loj, lok, lola, lolal, Lon, lost, LPCAT,
Lpin, LpR2, Lpt, lqf, lqfR, Lrch, LRP1, Lrp4, Lrpprc2, LRR, Lrr47, Lrrk, Lsd-1, Lsd-2, LSm-4, LSm1, Lsm10, Lsm10-RA, Lsm12a, LSm3, LSm7, Lst8, lt, Ltn1, LTV1,
LUBEL, luna, lush, lute, lva, lwr, LysB, LysRS, LysX, lz, M1BP, M6, M7BP, mAChR-A, mAChR-B, mAcon1, Mad1, mad2, Madm, Maf1, MAGE, Magi, mago, MagR, mahe,
mahj, mal, Mal-A5, mam, mamo, mamo-RC, MAN1, Manf, Map205, Map60, MAPk-Ak2, Marf, Marf1, mars, mask, Mat1, Mat89Ba, mats, Mau2, mav, Max, mbc, mbc-RA, MBD-like, MBD-R2,
mbf1, mbl, mbm, mbo, Mbs, Mbs-RA, mbt, Mccc1, Mcm2, Mcm3, Mcm5, Mcm6, Mco4, Mcr, Mctp, MCTS1, MCU, Mdh1, Mdh2, mdlc, mdu, mdy, me31B, Mec2, Med,
MED1, MED10, MED11, MED14, MED15, MED16, MED17, MED19, MED20, MED21, MED23, MED25, MED26, MED28, MED30, MED31, MED4, MED6, MED8, MED9, Mef2, mEFG1, mEFTs, mEFTu1, mEFTu2,
Megf8, mei-38, mei-41, mei-9, mei-P22, mei-P26, mei-S332, mei-W68, Meics, meigo, Mekk1, melt, Meltrin, Men, Men-b, meng, MEP-1, Mer, Mesh1, MESK2, MESK4, meso18E, MESR3, MESR4, MESR4-RB,
MESR6, Met, metro, MetRS, Mettl14, Mettl2, Mettl3, mew, Mfap1, Mfe2, mfr, mfrn, MFS10, MFS14, MFS15, MFS16, MFS17, MFS18, MFS3, Mgat1, Mgat2, Mgat4a, mge, mgl, mGluR
